Organism: Homo sapiens
Source: ChEA3 tissue library, upper GI
Content: genes co-expressed with the factor in samples of this tissue

Co-expressed genes (300):
RP11-463O9.1 TLE1P1 RP11-200A13.2 SNRPCP8 RP11-317G22.2 H2BC27P DUTP8 NMD3P1 MRPS17P1 EIF2S3B PSMA2P3 RPL35AP35 CTD-3035D6.1 AP000721.4 BRCA2 BAAT STEAP1B INHBE RPL36AP51 NCAPG HSPB1P1 FKBPL RACGAP1 TRPC3 RP11-404P21.8
ZNF736P9Y LSM12P1 RP11-490K7.4 TAS2R18P SSX5 XCR1 SPDYE12 RPL22P22 RPS5P2 ST6GALNAC3 CDH12P1 CDH12P3 RP11-974F13 LZTS1 METTL4 PCDHB18P MCM10 RP11-974F13.1 RP11-548N1.1 FAM76B GABPA RRM2 RP11-214N15.5 SMTNL2 MTMR1
CDH12P4 RPL7P20 RP11-242C24.2 RP11-80I15.1 RP11-1134I14.2 SEPSECS RP11-90D4.4 RPL29P30 CTD-2503O16.1 MAK HELLS CPAP RPSAP21 RPL23AP46 DYNC2I2 TCF19 RP11-1070B7.1 DBF4 SMC4 NUSAP1 NEIL3 POC1A HTRA3 BACH1 CENPE
PEX12 RP11-33O4.2 TCN2 CDH8 MID1 ZNF367 EMC9 PCDH8 NME9 TOP2A DUSP16 CISH COX6A1P2 TP53BP2 H4C3 AURKB RARS2 GOLPH3L KNL1 GMNN PEX1 SUZ12 ORC1 ARL13B THUMPD2
PHOSPHO2 GPD2 HMGN2 LIG1 PAG1 VCPKMT SHISA7 SNX5 ATAD2 KIF20B STMN3 UBE2T MELK SDAD1P1 PSRC1 KIF11 CDCA5 LMNB2 DMBX1 TMPO MGME1 NBN H1-10 MAP7D3 ATP8B5P
HJURP PARP2 MAD2L1 DDX52 CIP2A RP11-849H4.2 CDC25C NPM1P17 AC007875.2 PASK FTSJ1 SMC2 FANCI UNG NUDT2 BIRC5 RP11-255H23.2 ABCD1 RAD18 NCAPG2 SAE1 MTND1P9 RSRC1 TUBB VPS4A
KDM4D IQGAP3 RPL9P32 PLPPR3 EVC2 CENPC TYMS DEK TXNL4B TICRR OR2A42 SUCLA2P1 RP1-152L7.8 PRC1 HECTD2 NPM1P18 GRM4 AFAP1L2 SLC12A4 DDX11 RPL18P11 CNOT7P2 TCEA1 TET1 RP11-692N5.2
DDX39A DCHS2 MTCYBP4 POLD3 RP11-467L13.5 TSHZ2 CEP57 SCRT2 MRPS9 KIF23 MAT2B SEC11A XPO1 DEPDC1 SGO1 VPS54 RP11-356O24.1 SNURF ZWINT RP3-486D24.1 CMC2 ZBED8 UBL7 CENPW EFHD1
P2RX4 ZNF8-ERVK3-1 RP11-454H13.1 CIT SNRPD1 CEP72 OIP5 RP11-395M19.1 KIF18B RP11-365H23.1 CHKB-CPT1B CDK1 RAD51AP1 RP11-504P24.5 MTND2P11 LLPAC-136A2.1 RPL23AP23 CDT1 KDM1A SERPINA12 ZNF90P1 NIPAL4 FEZF1 FREM1 WNT7A
RHEB MET USP1 H2AX ANP32BP3 TP53I13 NTS MCM2 RP11-290L1.4 IFT80 TEFM FZD1 RP11-571F15.2 SP1 CCNA2 SLC15A2 CASC3 FBXO5 CREB1 ERH ZNF695 RAD1 NCAPH RP11-624D20.1 NELFE
YIPF5 GOLGA8Q HMGB1 RP4-682C21.2 TACC3 THAP10 NCAPD2 ATRNL1 CDCA2 RP13-585F24.1 PREP SPAG5 RP11-624J6.2 RP5-1022E24.6 SPTSSA NONO SKA3 ARHGAP19 DEPDC1B HOXC11 UBE2C CTNNAL1 RPL12P30 F8A3 KIF7
RP11-570G20.1 REEP4 RPL12P37 NDUFB1P2 ANLN NUF2 DGUOK RP11-159H3.1 PBK ELAPOR2 HNRNPA2B1 MKI67 TPX2 AC097523.1 CEP152 PHF19 INGX BCL2L12 VWA8 TK1 RAB33B G3BP1 RAB32 PSMC3IP SLC38A9

Transcription factor: E2F7 (E2F transcription factor 7)
